Organism: Homo sapiens
Source: Enrichr library Virus-Host PPI P-HIPSTer 2020
Set type: human proteins that interact, or are predicted to interact, with a virus or viral protein
Resource: http://phipster.org/

Genes (40):
ABCA10, ABCA6, ABCA7, ABCA9, ABCC1, ABCC11, ABCC3, ABCC6, ABCC9, ABCE1, ABCF2, ABCG8, ATM, B2M, BRCA1, CFTR, CSNK2A1, DHX15, ELAVL1, ESR1, EZR, FN1, GRB2, GSK3B, MSN,
RAD23B, SRC, STAT1, STAT3, SUMO2, TAP1, TAP2, TARS1, TERF1, TERF2, TK1, TRIB3, UBC, UBD, VCP

Gene set: Human adenovirus 19 pIVa2 (gene: IVa2)
